Relations of Homo sapiens ACKR4 in MSigDB transcription factor motif sets, through Pathway Commons

ACKR4 has its expression controlled by FOXO1; FOXO4; POU2F1.